Transcription factor: ZNF667 (zinc finger protein 667)
Organism: Homo sapiens
Source: ChEA3, GTEx co-expression library
Content: the 300 genes whose expression follows the factor's most closely across GTEx samples

Co-expressed genes (300):
TTC3, PTPRN, CELF3, RIMBP2, KSR2, SCG5, TMEM179, P4HTM, WDR17, ZNF667-AS1, MAP6, ZFR2, UNC79, SLC25A14, ZSCAN1, SYNGAP1, USP11, LINC00665, CRMP1, SLC22A17, CPT1C, BAIAP3, BEX1, PHF21B, LINC00632,
BEX2, TCEAL2, PCSK1N, SGSM2, SEZ6L2, UNC13A, CHST8, ATP8A2, GPR61, MIAT, RHBDD2, ZNF540, DZIP3, ATP6V0E2-AS1, SLC4A8, TERF2IP, CEP126, TUB, CHD5, GPR173, PLD3, ASIC4, NNAT, ICA1L, SYT5,
MORN4, TRO, TCEAL6, HTATSF1, CDK5R2, GABRB3, JAKMIP3, SLC7A14, NYAP1, AHI1, ATAT1, NAT14, RTL5, BSCL2, NALF1, PAXBP1-AS1, PRR36, TMEM130, L3MBTL1, DRD2, GPRASP2, ADGRB3, RUFY3, GDAP1, COL11A2,
PNMA8A, MAGEF1, BRD3OS, GPRASP1, KNDC1, NOL4, IFT27, ARMCX2, GNAS, TCEAL5, BEX3, CSRNP3, PODXL2, FBXO16, IGSF1, MIR7-3HG, BEX4, MIR770, ZSCAN18, TTBK1, AP3B2, CELF6, CDK20, GNG4, PRRT3,
ARL3, POU1F1, PTPRN2, TP53BP1, LRRTM3, LINC01586, GDI1, ARFGAP1, GPR19, BEX5, MAPRE3, DENND6B, LINC00269, ABI2, LINC01250, JPH4, CADPS, PRL, NSG1, SCN3A, INSM1, LINC01201, EID2B, VWA7, ZC3H12B,
SIX6, TMEM63C, MAGED1, MAGEH1, ARHGAP33, CALY, VAMP2, LRP2BP, SYT14, NLRP1, TMEM198, NAALAD2, PCNX2, DTX3, AMPD2, KHDC1, RIC3, FAM163A, NAT16, PAK3, CELSR3, NEUROD4, MYT1L, RADX, GNB3,
RIIAD1, IFT80, MTMR7, NRSN2, UNC80, HSDL1, KIF3A, ABHD10, SCN3B, DSCAM, MANEAL, CASD1, FRRS1L, ATP6V0A1, GH1, ANKRD34C-AS1, SLC6A17, RNFT2, GRIA2, SSBP4, COL9A2, BAIAP2-DT, FAM169A, INPP5F, CCDC30,
ATCAY, DCTN1, SORCS3, MAP9, PREPL, GPRASP3, GHRHR, LHFPL4, OTOS, STOX2, ST8SIA3, TRPC3, CFAP91, SLC25A27, PLPPR4, MELTF-AS1, FBLL1, DMRTC1B, NACAD, FAM171A2, NRSN1, TENM4, ARHGAP36, DNAL1, CDIP1,
KIF1A, TUSC3, CBARP, LMTK3, FAM131A, SGSM1, MYO15A, UCHL1, TSPYL2, SYT7, ZNF23, ASTN1, STMN3, CXXC4, ATP13A2, MEAF6, SCG2, B9D1, CHGB, EIF4A2, TMEM196, REEP2, SARAF, RAB39B, CLASP2,
CACNA1B, ACTL6B, DLG4, LHX3, INA, NALCN, SCAMP5, RTBDN, SHISA7, GPR50-AS1, MRFAP1, DLGAP2, TSPYL4, RUNDC3A, CELF4, B4GAT1, CDRT4, TPH2, SVOP, STX1A, SMIM18, KCNH8, HMGCLL1, COL22A1, ZBTB8B,
PEG10, DSCAML1, OCIAD1, CLCN6, DZANK1, RHPN1, BRSK1, AGAP3, FNDC9, PROP1, RIMS4, CPEB1, CUTA, NECAP1, MAGEL2, CEP15, PHC1, FBXO44, LRRC4B, NIM1K, JAKMIP2, MAPK10, FBXL2, LINC01567, GNAO1,
PJA1, BBS5, TMEM25, TNK2, BTBD8, ZNF404, NSF, SNAP25-AS1, ABHD14A, CHRNB2, ARHGAP44, SEMA4F, TAGLN3, ELMOD1, IFT172, PTOV1, DOCK3, ACTR3B, ALK, GNAZ, TCEA2, BTRC, RIPPLY2, TMEM59L, CPEB1-AS1
